Organism: Drosophila melanogaster
Source: Gene Ontology annotations
Aspect: molecular function
Evidence codes: IBA biological aspect of ancestor; IDA direct assay; IEA electronic annotation; ISS sequence or structural similarity

Genes annotated directly (10):
- CG7907 (uncharacterized protein): enables, IEA; IBA
- Cbp20 (cap binding protein 20): enables, IEA
- eIF4E4 (eukaryotic translation initiation factor 4E4): enables, ISS PMID:10908586
- eIF4E3 (eukaryotic translation initiation factor 4E3): enables, ISS PMID:10908586
- eIF4E6 (eukaryotic translation initiation factor 4E6): enables, ISS PMID:10908586
- eIF4E7 (eukaryotic translation initiation factor 4E7): enables, ISS PMID:10908586
- larp (La related protein): enables, IEA
- eIF4E1 (eukaryotic translation initiation factor 4E1): enables, IDA PMID:8663200
- Cbp80 (cap binding protein 80): enables, IEA; IBA
- eIF4E5 (eukaryotic translation initiation factor 4E5): enables, ISS PMID:10908586

Further genes annotated to more specific terms (6):
Dcps eIF3d1 eIF3d2 eIF4EHP eIF4G1 eIF4G2

GO term: RNA cap binding
Binding to a 7-methylguanosine (m7G) group or derivative located at the 5' end of an RNA molecule.
Identifier: GO:0000339
Parent terms: is a RNA binding
Child terms with annotated genes: RNA 7-methylguanosine cap binding (11); mRNA cap binding (2)
